Organism: Homo sapiens
Source: SMPDB, Enrichment Map gene sets

Genes (80):
RPS20 RPL17 RPL5 RPL3 RPL19 RPL26 RPS21 RPL29 RPL32 RPS14 RPL7A RPS15 RPL35A RPS2 RPL15 RPL34 RPS29 RPLP1 RPS3 RPS17 RPL38 RPS18 RPL12 RPL4 RPS27
RPL22 RPS11 RPL36 RPL36A RPL10A RPS9 RPL30 RPS5 RPS13 RPS24 RPL27 RPL6 RPL10 RPS8 RPL7 RPL23A RPL39 RPS19 RPS23 RPL28 RPS3A RPL24 RPL9P8 RPL13 RPSA
RPL35 RARS1 RPL21 RPS28 RPS12 RPL23 RPL18 RPL8 RPL37 RPS25 RPL37A RPLP2 RPLP0 RPS26 RPL14 RPS10 RPL11 RACK1 RPS7 RPS6 RPS15A RPS4X RPL27A RPL41 RPL13A
RPS16 FAU RPL31 RPL18A UBA52

Pathway: Protein Synthesis: Arginine
Identifier: SMP0111853
